GO term: SUMO polymer binding
Species: Bos taurus
Database: Gene Ontology annotations
Description: Binding to a polymer of the small ubiquitin-like protein SUMO.
Identifier: GO:0032184
Synonyms: Smt3 polymer binding
Parent terms: is a SUMO binding
Aspect: molecular function
Evidence codes: IBA biological aspect of ancestor; IEA electronic annotation

Genes annotated directly (2):
- RNF111 (ring finger protein 111): enables, IEA
- SIMC1 (SUMO interacting motifs containing 1): enables, IBA
